Organism: Mus musculus
Source: MSigDB 2026.2.Mm, GO molecular function

Members (12):
Prkar1a Pkig Prkag2 Pja2 Smo Prkar2a Prkar2b Pkib Pkia Rab13 Prkar1b Nos2

Gene set: GOMF_CAMP_DEPENDENT_PROTEIN_KINASE_REGULATOR_ACTIVITY
cAMP-dependent protein kinase regulator activity
Exact source: GO:0008603
